Congenital Hyperinsulinism
Homo sapiens, DisGeNET, all sources

UMLS: C3888018
Class: Disease or Syndrome

Score 0.3 or more (4):
- KCNJ11 (potassium inwardly rectifying channel subfamily J member 11)
- GCK (glucokinase)
- ABCC8 (ATP binding cassette subfamily C member 8)
- FOXA2 (forkhead box A2)

Score 0.1 to 0.3 (22):
GLUD1, HADH, HNF4A, HNF1A, INSR, SLC16A1, UCP2, PDX1, MEN1, BLK, CDKN1A, CDKN1B, CDKN2B, CDKN2C, CEL, INS, MPI, NEUROD1, PAX4, KLF11, APPL1, MAFA

Score below 0.1, mostly text-mined (36):
- SST (somatostatin)
- GCG (glucagon)
- MTOR (mechanistic target of rapamycin kinase)
- PGM1 (phosphoglucomutase 1)
- NSD1 (nuclear receptor binding SET domain protein 1)
- CDKN1C (cyclin dependent kinase inhibitor 1C)
- CMA1 (chymase 1)
- DDC (dopa decarboxylase)
- DPP4 (dipeptidyl peptidase 4)
- EHHADH (enoyl-CoA hydratase and 3-hydroxyacyl CoA dehydrogenase)
- EMP1 (epithelial membrane protein 1)
- GLP1R (glucagon like peptide 1 receptor)
- HSD17B10 (hydroxysteroid 17-beta dehydrogenase 10)
- HRAS (HRas proto-oncogene, GTPase)
- IGF1 (insulin like growth factor 1)
- LEP (leptin)
- NHS (NHS actin remodeling regulator)
- PCNA (proliferating cell nuclear antigen)
- PMM2 (phosphomannomutase 2)
- RIT2 (Ras like without CAAX 2)
- SKIL (SKI like proto-oncogene)
- TRPC4 (transient receptor potential cation channel subfamily C member 4)
- KDM6A (lysine demethylase 6A)
- PDHX (pyruvate dehydrogenase complex component X)
- MAP4K3 (mitogen-activated protein kinase kinase kinase kinase 3)
- IQGAP1 (IQ motif containing GTPase activating protein 1)
- CIB2 (calcium and integrin binding family member 2)
- NES (nestin)
- FGF21 (fibroblast growth factor 21)
- MCAT (malonyl-CoA-acyl carrier protein transacylase)
- MCTS1 (MCTS1 re-initiation and release factor)
- HAO2 (hydroxyacid oxidase 2)
- HAO1 (hydroxyacid oxidase 1)
- SAR1A (secretion associated Ras related GTPase 1A)
- MED25 (mediator complex subunit 25)
- IH (Hemihypertrophy)
